Organism: Homo sapiens
Source: ChEA3 tissue library, adipose
Content: genes co-expressed with the factor in samples of this tissue

Co-expressed genes (300):
MSL2 CTNNB1 SP4 VPS54 MAGI3 UBE2D3 VAPA TENT4B VEZF1 RSBN1 SRSF1 CDK17 SGMS1 SYNCRIP MBNL1 DHX15 HNRNPK SMAD4 DDX3X SPAG9 PURB SRSF10 APPL1 DDX5 EIF4G2
RELCH NONOP2 ABI1 PRPF40A ZNF148 PPP1CB DYRK1A RBMS1 STAG1 QKI MAP2K4 HNRNPA3 TPP2 BRCA1 SLC25A14P1 MEX3C RP11-603K19.1 MATR3 CTD-2179L22.1 MEF2A GPBP1 MBNL2 AEBP2 C6orf62 AC109631.1
CCNT2 TRIP12 PUM2 CNOT6 LARP4P ADCY8 ELF2 C1GALT1P1 ZZZ3 H3-3B DNAH12 ARFGEF1 SEC14L1P1 CPEB4 CNBP MTF2 PPP4R3A CDK13 ZSWIM6 RP11-384B12.2 ATF2 CTD-2623N2.3 FASLG RYKP1 PAFAH1B1
EED HNRNPA1L2 PGAM1P2 ZBTB18 RPL7P57 BCLAF1 ZNF625-ZNF20 DIPK2A AL138479.3 SUMO4 SUMO1P1 RP1-130L23.1 RP11-65E22.2 FBXO38 RP11-382J24.2 NDUFB5P1 RBM39 CUL3 RP11-775J23.2 RP11-241J12.3 RP11-1012A1.7 KB-1205A7.1 FLT1P1 PON1 XDH
RP11-674I16.1 PDIA3P1 HSP90B2P TUBB4BP2 PWWP2A OR7E162P HNRNPMP1 KPNA4 RP4-580O19.2 SNX6P1 CTD-2102P23.1 AC083862.6 RP11-369G6.2 ARF6 RPL10L PIP5K1P1 SEC14L3 RP11-759L5.2 RPL29P24 RP11-567G24.1 RP11-77I22.4 CTB-85P21.1 RP11-343B5.1 PTBP1P TOP2B
RP1-22N22.1 RAB6C RPS23P7 CTC-448F2.3 EIF3EP1 DDX6P1 RP6-218J18.2 RPL7L1P12 RPS19P1 RPS4XP19 HNRNPKP1 RP3-406A7.3 RP11-265B8.5 KRT18P43 AC125238.2 RP11-956A19.1 RP11-272G22.2 CYCSP52 RP13-75G22.1 SLC31A1P1 RP11-641C17.1 RP11-447H19.1 CTD-2122P11.1 BTF3L4P3 RP11-481K9.4
AC091654.7 SEPTIN7P8 RP11-329A14.2 RAP1BP1 CDC42P5 YWHAEP5 RPL21P6 RP11-147K6.2 RP3-406A7.1 PSMD8P1 UBBP4 RPL31P11 RP11-166J22.1 RP11-126D17.1 RP11-204K16.1 CTD-2501O3.2 RP11-452K20.1 PUM1 RP11-334L9.1 SPRED1 PIN4P1 YWHAQP7 AF131215.1 RP11-804H8.5 SP3P
SEPTIN7P7 CDV3P1 BTF3P7 VDAC2P2 RP11-215P8.1 RP11-543B16.2 OLA1P1 H3P38 RP11-313E4.1 RP11-104D3.2 AC108039.1 RP1-182O16.1 UBBP1 RPSAP28 AC114755.4 AC104076.2 COX5BP1 TUBB8P9 RPSAP31 RP11-214N15.5 CTD-2061E19.1 RP11-286H14.4 RPL36AP6 RP11-490K7.1 C1QBPP2
PKLR RP11-389O22.4 RP11-356M20.1 RP11-490K7.4 ATP6V1E1P1 RP4-775C13.1 RANP5 RP11-829H16.2 ARL6IP1P1 RP11-305L7.5 RP11-229A12.2 RPL21P13 AC006445.6 MAPK8 NPM1P43 BTF3P4 TUBB8 MYL6P2 RPS15AP9 RPS4XP21 KRT8P5 RP4-803A2.1 EEF1A1P15 HMGB1P12 HMGN2P40
RP11-77P16.1 RPSAP11 AC010492.2 EIF4A1P6 XIAP HNRNPH1P3 HLA-DRB8 RPS8P6 RPL17P51 RP5-836E8.1 CTNNA1P1 CDKL2 CCT5P2 RP11-296A18.5 DYNLL1P3 CYCSP48 TUBB8P6 RP1-136J15.5 PSMC1P11 CTC-398G3.2 CNN2P10 CYCSP33 RPL34P33 RP11-795H16.2 RPL18P13
RP11-440K22.1 EXOC5P1 RPL7AP60 AC099535.4 RANP6 RPS4XP10 HSP90AB6P SLC25A5P5 RP11-458F8.3 SFTA3 WDR82P2 HNRNPA3P2 EEF1A1P17 AC068137.13 RPS4XP17 EEF1A1P7 HNRNPA1P18 AC009413.2 TUBB1P1 CCT4P1 RPL7P14 RPSAP25 TUBB4BP7 RP11-161H23.10 RPL4P4
RP11-177C12.4 RPS8P3 SF3B1 SBF1P1 MAP2K4P1 HSPD1P8 RP11-538P18.1 VTI1BP3 RP11-30M20.1 RP11-543E8.2 RHBDF1P1 BCAS2P2 ATP5F1AP7 RPS3AP22 BTF3L4P1 IGBP1P4 BRD7P5 NPM1P52 RP11-460I13.6 AC009502.1 RAP1AP PA2G4P2 AC004854.5 RPL12P21 AC017079.3

Transcription factor: SP3 (Sp3 transcription factor)
